Gene list: dorsal preisthmic part of periaqueductal gray
Species: Mus musculus (genes given as human orthologs)
Database: Harmonizome dataset Allen Brain Atlas Adult Mouse Brain Tissue Gene Expression Profiles
Set type: tissue
Association: gene-tissue associations by differential expression of gene across tissues
Measurement: gene expression by in situ hybridization

High expression (1075):
SLC35A5, AXDND1, AP1S2, ZMYM6, CA9, GP1BB, FAM174A, LRIT2, SLX4IP, MYBPH, CLDN7, KIFC2, CFAP44, ONECUT1, GSTO2, LRRC43, GRM7, LOC728763, CXCR4, RDH10, DNAAF3, DUSP11, FBXL13, HELT, CCL28,
OR1N2, IL18RAP, FFAR2, SLCO4C1, TRIM21, GOT1L1, LRRC36, TMEM212, BATF3, ANKUB1, GJA1, CCSER1, BICD2, RIOK1, C4orf46, CFAP100, KAT8, SH3YL1, ZBTB7B, LAMP3, DNAH12, OPRL1, CHSY1, SBK3, DYNLRB2,
ZNF773, SPPL2C, DOP1B, NAP1L5, ZFYVE16, SEPTIN5, DZIP3, PISD, DNAH2, YTHDC2, TTC16, LDLRAD3, RAB9B, MIS18BP1, FEZ1, AMN1, PLSCR5, PPIL6, ZFP62, TTC7A, CUBN, AHCTF1, DRC11, SERPINE2, SLC2A4,
CACNA1S, DYNLT4, C20orf96, AK7, KCNMB1, OR51E1, CCDC180, FRMD4A, FXR2, LRRC46, MEIOC, TAS1R1, ALDOB, OGFOD1, JPH2, FLYWCH1, SLC2A2, RASSF9, PDLIM7, UBL4B, ATE1, FAM149A, SGPL1, BMP4, SRFBP1,
TTF2, KRT39, SIRAL2, CMA1, CASP8, COL16A1, PKIA, FDXACB1, SLC8A3, LIG4, ANGPTL4, ENTPD2, KMT2E, UBE2E1, RDH12, CEP162, NIM1K, TBCE, CCDC191, DDX21, DUSP2, RHBDD1, SLC26A3, PRR18, RSAD1,
TMEM117, SUSD2, CYP2J2, SPAG8, SPAG6, NPM3, DOK2, VWA5B2, MORC3, C16orf46, PRDX6, RIC1, RPL10, OR13C8, MYCBP2, FMO5, L3MBTL1, STAT6, NPFF, OPHN1, IGDCC3, MICB, MYO7A, PANK4, NIPSNAP1,
SMIM5, TBKBP1, FBXO4, EFHC1, BEGAIN, ADH4, TMEM33, OR4D6, CFAP157, COL15A1, RNASE12, TTC12, DLEC1, SLC25A21, ZBTB2, ANKRD10, FLNC, ZMYND10, AASS, ZSCAN26, TSNAXIP1, DONSON, ICMT, GDPD3, SNX30,
ANKRD2, BMF, LCN9, GPC5, EPHA8, PTPN14, CIMIP6, SDAD1, POLR1C, AGGF1, CACHD1, LOC728392, ZNF551, APOE, MAB21L4, GALNT6, CLK1, RAB31, ANKRD39, ELP4, SRPK3, MIA, CD83, SACK1B, CCNL1,
PDGFRA, CR1L, ADAM29, CFAP91, FGFR3, RPL27A, CLNK, MMACHC, ADAMTS20, ZBTB39, CYTH4, GABPB1, NFATC3, EFHC2, ALDH4A1, ACRV1, TTLL10, GZMA, CEP128, SEMA6A, C10orf53, HIGD1C, USP9X, BHLHE23, RWDD2A,
LRRC8C, SLC25A41, HOXB13, KRTCAP3, ZP2, RFX7, CYP2F1, SELPLG, SPATA18, SLC40A1, KIDINS220, TRIM66, SEPTIN3, MAB21L1, FAM227A, SLC10A6, RSPH14, STOML3, MLF1, SREBF1, RRAGC, TULP3, TM4SF1, COX7B, NUDT14,
CCN5, GEN1, ORMDL1, CASC3, OR10Q1, ODAD1, MOB3A, DRC2, RSBN1, NDRG2, NR2F2, STK25, ADAMTS10, ARMC2, WBP2NL, TMEM67, MAEA, PDXK, AMT, LENG9, TNRC6B, SLC35D2, TNFSF13, BACE1, TEKT1,
SPINK1, ADAD1, CSF3R, BACE2, NR2C2, PDAP1, FANCD2, WWTR1, ORMDL2, ADCY7, ATG2B, COMTD1, AKNA, HACD4, CASP6, LIMS2, DNAH5, MAP3K19, TMEM190, IQCF5, D2HGDH, PNLIP, TMEM39A, MMP27, GPR171,
DDR1, GFRA3, SEPTIN12, DNAH9, TRMT13, TCEAL7, EIF4A2, HCRTR2, TWIST2, SH3PXD2B, TFCP2L1, ATP4A, SLC61A1, RGS9BP, CCL1, PDLIM4, TTLL8, SLC35E4, CDK5, ELP3, CXCL2, XYLB, LIPT1, ENTPD1, WFDC9,
KBTBD2, MIPOL1, VWA3A, RXFP2, SOX9, NBR1, DVL1, FCN1, SLC25A29, FANCL, COL11A1, GPKOW, PGAP4, CPNE3, VAPB, HARBI1, DMAC2L, BRMS1L, DRC1, KLK3, DNAI3, DNAJC27, LSM12, SERPINH1, SSMEM1,
NIPAL3, ASL, TMEM204, TMPRSS11E, SPAG5, TTYH3, TXNL4A, HCAR2, SLC26A5, SFT2D1, GNAT2, PELO, CLPB, NNMT, C19orf44, DNAH6, LRRC52, CFAP141, SFXN4, RHBG, CDK15, ZNF804B, ST3GAL6, RPL37A, MED28,
RPS16, H2AC15, PIK3C2A, MOK, ASB14, MDM4, TTC29, BBS9, LOC100505767, RENBP, NKG7, GOLT1A, ARID4B, CFAP69, RBM28, EIF3I, SIT1, UBXN11, ETNK1, OSCP1, MEMO1, FBXO28, AGPAT4, TNS4, SECISBP2,
DPEP3, UCN, SCAMP4, GYS2, RPL26, MCOLN1, SAXO2, LCTL, IGSF10, ICA1L, NYNRIN, DYNC2LI1, VASH1, KLHDC8B, NADK2, PTPRM, MED12L, BARD1, TTLL9, MTARC1, THAP4, PGAP1, CD300C, CCDC187, HEXB,
BRCA1, TMEM8B, WWP2, GLRA3, SACK1D, DCAF11, SNRPD1, YARS2, GREM2, SLF2, LIAT1, C8orf76, NRAP, NXPE4, MICAL3, RAB3GAP1, SENP8, GUCY2F, RASIP1, ST8SIA3, DNAI2, CD9, SLC6A4, ANGPTL3, EDNRA,
DMBX1, LIPM, MID2, SRD5A1, ZNF8, C11orf58, FAAP20, RPL6, ACTL9, RTF1, TH, PRPF4, ARVCF, TSPAN6, EP400, ZMAT2, SPINDOC, OCRL, CCDC138, GSPT2, NFKBIL1, OGFOD2, PRRG1, PDK3, BICDL2,
OAT, GABRR2, KIAA0753, AKAP14, KLHL38, LY6G6D, PFDN5, RAPSN, HMBS, DNAI4, CDH5, SERPINB8, KCNK7, LIF, ATP13A5, C3orf18, MINAR2, AGBL5, IFT81, TTLL6, UBE2G2, MTNAP1, HGF, RAB11FIP3, URM1,
FRMPD2, FBXO25, NUBP2, PLXNA3, BNIPL, STX16, BIRC3, CRYBA2, OR3A3, FOXJ2, GPR174, IGSF1, DNMT3L, FEM1B, GIMAP4, MAP3K2, MYOT, EIF1AD, AGMO, MTA1, ANGPT4, ARNT, CASKIN1, PLPPR1, MECP2,
PAQR6, CLPS, SLC6A11, HOXA9, SEMA3F, TM7SF3, ZNF174, MAP1S, OR51F2, CCDC97, LONRF3, FTMT, MAPK15, TMEM121, ARID1B, MATCAP1, POFUT1, HDGFL3, ANKS3, HNF4G, RPS6, SCRIB, TUBB3, TGIF2LX, ZNF358,
TRIM63, TLCD4, PTGS1, RASSF10, GABRA1, RAN, AGBL2, TBXT, GRXCR1, MAPK6, GPR17, VAMP5, AXIN2, CTRB2, HPF1, CDHR4, TMEM222, AKAP7, SEM1, BAHCC1, SPAG4, BLOC1S2, CHEK2, MGRN1, DOC2A,
DTX1, RUNX2, SLC18A2, PRKAA1, CCDC89, RGMA, ANAPC5, CTRL, TAS2R16, SLC17A9, TM2D3, DDC, BLZF1, FOXJ1, PAWR, AFDN, IL13RA2, NPR2, EPB41L4B, EFCAB6, TAF4, TMEM170A, PRSS50, SETD5, ZNF585A,
AURKA, SLC22A17, AP3B1, RBM4, MYCBPAP, ACKR3, TGDS, PITHD1, CD79B, CFAP221, TCERG1, PTK7, ONECUT2, EPHB1, TFAP2C, ATRIP, POLG2, ZNF511, VSIG10L, CEP152, ROPN1L, TRAPPC11, SAMD4A, CLIP2, SH3RF1,
ZNF182, BPIFB4, HEATR3, DNM1, SPIC, MTMR4, CDKL4, DISP1, SCGN, SCARF2, KBTBD11, NT5C2, CTBP1, MIOX, WIPI2, ZNF569, KLF15, SPIN4, BPIFB3, HIPK1, CRELD2, CHD8, PLK5, FADS2, FXN,
NAT10, PPP1R3A, CASP2, ARHGEF12, TBP, HJURP, ADAM17, ZMYM3, HSF4, DCLRE1A, KDM4C, TEKT4, ULK4, NBAS, ZBTB7A, AGR3, MTHFS, SLC18A1, RIMOC1, SLC35A4, PCDHGC4, KLHL36, PROX2, SLC24A4, ECE2,
TRIM40, IGSF8, ZNF91, MAN2C1, ELMOD3, ATAD3A, LIN7C, ARHGAP5, RRP15, AGRP, CCDC78, RECQL5, ZNF354B, OBI1, ANKFN1, NKIRAS2, CRB2, DACT1, RGL1, DNALI1, CDK12, FBXL8, EVX1, TCTN2, DNAH11,
UBXN10, PCDHAC1, FXYD6, MED1, CREB3L2, SRSF3, MCCC1, GPR19, KIF20A, EMC8, ENKUR, ITIH4, CFAP52, GLRA2, PCDHA3, KBTBD12, C8orf82, FGB, ANAPC1, RPS4Y1, ETV4, CCDC27, SIRT4, WDR77, RBM11,
HAP1, TLCD2, TFPI, TRAF3IP2, SPIDR, RHBDD2, TSC22D1, DNAJC5G, OR13D1, MORN5, ABCB11, KLC1, RAD23B, ATP5F1A, MAST1, LOC102723899, RPL17, FIBIN, PSMD14, ZBTB4, SLC1A6, WLS, WSB1, ERGIC1, FAM135A,
AOC3, PLAAT1, EIF3G, ACOT12, SLC35E3, ZNF566, CNGA4, FERMT2, PNKP, SSNA1, WDR48, PPIF, CNN3, RNF166, SFRP4, TMEM250, GABBR1, PTPN1, ECRG4, GABPA, RAB33B, GON4L, POU4F1, ABCC10, RARRES2,
CGREF1, FHL1, CEP112, SHROOM1, REN, MAPK12, CYS1, SNRPA1, LFNG, TRABD, FLOT2, DSG2, DNAJC11, PPP1R3D, H2AZ1, SH2B2, NECTIN2, TAPT1, RADIL, ODAPH, DCTN4, DCAF12L2, IGSF5, OR10W1, KIF24,
KREMEN1, MAPK8IP3, MAB21L3, OR52D1, VGLL2, ACP7, SYNJ2BP, SAXO4, CTNNA1, ZNF664, HPDL, FSIP1, ITPKB, POLR3K, GNAI3, ALG10, CDK9, USP7, E2F6, DNAH14, HJV, CYTIP, SERPINA7, ZNF474, RXFP3,
NKAIN2, GANAB, RHOBTB1, ZNF595, SKA2, SSRP1, GJD3, UTP18, SGMS1, CRYBG1, GORASP1, TOR4A, TAF3, FKBP10, GTPBP8, E2F5, TSLP, IRAG2, DDX56, MIER1, KRT40, THY1, KLKB1, CUL7, RGS17,
USP2, ATP6V1C1, NDUFA5, DYNC2H1, GAP43, CEBPA, S100A6, CYP21A2, CHD9, CDH13, CDKN2B, VPS4A, C1GALT1C1, TMEM52, ADH1C, UBE2L3, RCAN3, CNR2, PYGB, ALDH1A3, SRD5A3, RAPGEF1, LILRB4, STX17, PROM1,
TMEM260, LAX1, C12orf60, PHLPP2, GINS1, CPA3, RIPK2, SPTSSA, TMEM238, BTLA, DEF8, ZNF280C, USP29, RDH14, APOC2, SORBS3, CDKL1, THAP12, ABRACL, RGS18, PTPN21, PHAX, NPRL3, GRN, SLAIN1,
OBSCN, CABCOCO1, JADE2, CASP9, RNASE9, SLC10A2, MBOAT7, DRD5, SYS1, SEMA7A, MITD1, TPI1, LETM1, FBXO36, NLRC4, ZC3H14, KCNJ2, CAPSL, GNG5, IL17D, FAM89A, ATP2B3, H1-3, SLC25A18, PLCG1,
RTCB, DLL1, NOL7, BCL10, TSGA10, CRACR2B, ZFHX4, NHSL1, RFX1, DNTTIP1, CHRDL1, MIP, B3GALT4, PRKRA, ARFGAP2, LSM6, ZNF467, DIP2A, KEAP1, SOX5, ZC3H12C, EPCIP, SPOUT1, BBOX1, SLC35B1,
LRG1, SOX15, GATA1, ID4, MKI67, STK36, PHPT1, DOCK6, ARHGAP4, LRP6, SPECC1L, TDRD7, SLC22A23, KLK12, ADGRF1, TNFRSF21, GFRAL, ARMC3, HSF5, IL36R, IFT46, CNGA2, ATP13A1, PILRB, DGKA,
FAM234B, BCAR3, DNAJB13, AMY2B, CACNA2D1, ODF4, PINX1, TAC3, CAPZA3, OVCH2, LRP1, ARX, TRIM17, MTARC2, NOB1, GTF2H3, GABRR1, MAP3K8, ZNF14, CNIH1, FBXL9P, ZMIZ2, TMCO1, NCAPD3, NGB,
TUBGCP3, PRMT2, CHAF1A, SH2D7, CUL1, LMF1, PRPF38A, FANCI, AFP, IFT70A, TOM1L2, CBFA2T3, HDAC8, ZNF438, PTX4, SART1, R3HDML, PRPF18, KCNIP4, MXD1, BNC2, ATG2A, PRKACB, CHAF1B, MPP4,
SYT10, ANTXR1, DNAH1, SERPINF1, CDH24, MS4A13, UTP3, PCDHB16, ABCC4, UBQLN2, TIMM13, RNF41, STARD4, STAT5A, WAC, ACSF3, COL6A2, CFAP161, DRC7, SEC24A, CST3, MR1, USHBP1, SHC3, APP,
DUSP26, ERAP1, CNR1, IDH2, AURKC, PREX2, PSTPIP1, PPFIA1, SUGP2, BIRC2, LHFPL4, HDAC10, ODAD2, QPCTL, EBF1, SPATA22, HMMR, FREM2, SLX4, YWHAG, PDE3B, OPRM1, INIP, TAAR2, DNAJB14

Low expression (522):
FAM13C PLAG1 EQTN MYLK4 RPS6KB1 DNAJB11 NMT2 ADAMTS7 LYRM2 PPAT C11orf24 ATP6V1B1 ACOT9 DDAH2 SLC4A11 ANKAR NCF1 SYCP1 IL12RB2 ISX MCRS1 OC90 AZIN1 GZMH SFTPA1
C3orf70 METTL13 SMYD4 EIF6 NANP TMTC1 MMP20 SI LSM11 MGST2 OR4B1 PPFIA2 GLTPD2 TMEM161B SUGT1 ATF6 XCR1 GCAT VRK2 ZCCHC24 PROZ PDZK1IP1 CFAP119 SEC16B PPP1R9B
NCOA2 ARB2A TLCD3A RNF167 COXFA4L3 TAP1 PSMB7 BCL7C S100A14 CUL4A MCEE SWSAP1 SCMH1 C1orf35 ACY3 RBP4 NMI SPTLC1 ZSCAN20 SMAD4 PRKD3 LUM NUDT17 STXBP2 EIF3B
WDR13 FBRS SERPINA6 TRMT10C SYCN CD7 SARS2 RAPGEF3 MLEC IL6R TDRD9 PLEKHO2 GSTM4 RFTN2 NOL11 RBSN KLK8 IBTK KRT80 ABRA GRHL1 DMRT2 ZCCHC8 KCNK15 CFAP107
CEP290 ADGRA2 CTSE OLFML2B C2CD4C DVL2 KLK7 EIF2AK1 TARDBP RCC1L PPM1L GPR143 ZNF317 BCHE PHTF2 CGRRF1 MAP2 NOAZFP SLC25A20 TBC1D9 USP1 XKR4 PEAK1 DHX40 FKBP14
RTN4RL1 PCDHB15 GIT1 TIMM50 PGM5 PWP1 GBP7 PNPLA1 CD4 ATP6V0A4 VIPAS39 NCSTN ZNF507 KLHL31 ADGRG4 FYB2 ELOVL3 REEP6 XRCC6 COQ10B SOFU1 KRCC1 RPAP2 CCR1 EDA2R
MRPL44 RRP36 ATF4 CMIP CSTF2T MMP19 SPATA21 ACTG2 HP1BP3 ZNF623 KGD4 CAP1 PFKP PLA2G2C ATP1A1 NAF1 MRPL33 LY6E SORBS2 UPP1 APBA2 LIMA1 TBL3 TSSK1B MRPL43
SLC25A45 APOC4 PABPC1 HEYL FBXO46 ASTE1 KPLCE ZC3H18 CLCA1 RABGEF1 HIRA ECE1 MAPK4 CIMAP1D TMEM116 ZDHHC18 LNPK TSLIG3B BTAF1 ETV2 UGT2A3 CDK5RAP1 CSRNP2 MAIP1 CRTC2
FOXD2 RETREG1 LUC7L CAVIN2 CSNK2A1 CCL21 HNRNPU TEX264 THRSP SPMIP3 XPO5 MND1 VILL RAB32 RAB5IF ASIC5 MAP3K9 BBLN APOB CNTD1 LONP1 RAB3GAP2 SERINC1 NFIA INPP5B
POLE2 EXOSC6 TTC13 ITIH2 RBAK MRGPRX3 NAB1 MTMR7 ACSM3 IQCE NARS2 MAP7 IKZF3 TRIB1 BIK RBM22 ERCC3 ZNF148 SHB MED26 PKD2 USP16 RMND1 KRT24 MKNK2
GDI2 HYAL3 PYCR1 MARK2 PAX2 TBR1 MSH4 GPN2 YAP1 GYPC PDZK1 BRI3BP KLF3 C1QTNF7 SLC6A17 TEX56P H2BC10 NFKB1 TFDP1 PLEKHA1 BUD23 SCN11A INSIG2 ARF6 SIPA1L3
EGLN1 GBA2 LEFTY1 BOLA3 ORC4 FYCO1 F2RL3 POLR1B HSD17B12 FAM167B ARHGAP24 OTOL1 SLC4A5 RUNDC1 ST6GALNAC6 SEL1L3 HERPUD2 OR2V2 ZNF296 PLPPR4 TNNI2 GGT7 FOXR2 IRF2 PPP1R3G
DARS2 DYDC1 SELENOS NMRK1 EIF3A LDLRAP1 RHOH LCMT2 IL40 LRRC73 SIGLECL1 TUSC2 RASGRP4 ATP5PO BCL2L11 OTOP3 TXNRD2 DLAT CHRNA3 KIN PDPN NDUFB7 SIAH3 SPTBN4 MRPL12
COPE FAHD1 LGR4 KRT25 TBX2 UHRF2 ZKSCAN3 DNAH10 ABHD12 ADAD2 REPS2 MMRN2 SYTL5 R3HDM1 BORCS7 PRRT4 CMPK1 BRPF1 PTGDR2 SLC27A5 CRTAP CSNK1A1 IQGAP2 SLC22A3 TOR1A
SLC10A3 TSHZ1 SEPTIN6 SLC7A10 SKIC2 OLFM1 B9D1 C19orf47 ADCY1 TEX35 PPP1R3C HARS2 CEP95 CXCR3 NRIP3 RNF40 RALB IKBKB GNB1 TSC22D2 NDUFAF4 AUNIP EVC2 TRPC6 STUB1
FNDC11 CCHCR1 LBR MMP9 PDE6H ANAPC11 SCN4A GPR4 KIF3B COMT NUDT22 STXBP6 B3GNT2 ARHGEF9 CUZD1 TRIM54 MFAP4 MBNL2 ARID3A WDR76 MED7 CHCHD6 RNASE1 XKR5 MRPS12
FBXL20 PTGER4 PRMT6 GPR158 ABHD17C SLC39A6 PHYHIPL DLGAP4 BMP8A AIF1 LRRC71 METTL6 SLC35G1 CDC37 BRAP AFG3L2 TRIB2 MDFIC B4GALT5 TSPAN31 MYOF CLTRN SSC5D ALDH16A1 SIAH1
MEPCE BDKRB2 SESN2 PACSIN1 C2orf69 CTLA4 TMEM38B UBIAD1 ZNF32 MEN1 USP6NL ORC5 NOL4 SLC35B3 YJU2B B4GALT3 LUC7L2 ANKRD22 CCR3 NIBAN1 THBS1 USP15 ARHGEF18 SAFB2 COCH
CALU KHDRBS1 IQCC CWC27 MMP21 HTRA4 ZNF672 KLHL12 NABP2 TCIM DDIT4 CA4 CENATAC RPL18A C8A C1orf53 PPP2CA RASGEF1B ACSL4 COG2 APOA2 MAPK8IP2 JAML TTI2 LRRC61
ZGRF1 SLC25A22 KCNRG GGH JPH1 LSM4 BCL2L13 THBS2 CDK11A MORC1 TADA1 CLMP PRR15 OR11A1 GLMP ADORA1 HAT1 FOXF1 GSTK1 ATP6V1G3 NR4A1 FABP2 SP7 SOX30 NSD1
LRRC58 CYP2U1 SLC75A1 PAK6 BTBD3 PWWP2B STARD8 DNAJA1 MYOZ1 IL27 TAS2R39 SP110 DDX27 ASB12 NTMT1 PHF21A DMAP1 BFSP1 MTMR6 LENEP MOXD1 TMEM88
